Organism: Homo sapiens
Source: Harmonizome dataset TISSUES Curated Tissue Protein Expression Evidence Scores
Set type: tissue
Association: protein-tissue associations by integrating evidence from manual literature curation
Measurement: association by literature curation

Genes (332):
DGKG, KCP, TRIM6, IFI16, TSN, HEXA, POC5, ATP2C1, MITF, IL32, CLDN2, MOBP, ECE2, SMIM29, PIGT, ITGA6, LPAR1, SLC25A46, RIMS1, SHANK1, PNPLA7, MICU1, EML2, RAB37, TGFA,
SIRPA, SRSF10, TLE4, PCDHB6, DAZAP2, PPP2R2C, MTMR11, ZNF189, HSPB8, SLCO1C1, DDX3Y, YAF2, NCBP3, ELOVL4, KLHL13, ATP1B2, RGS4, NDRG4, LAYN, SLC27A4, USP46, LSS, EXOC5, MCF2, IGFBP7,
VARS2, KIAA0319, YAP1, ACTR1A, LAMP5, CAMK2B, CSDE1, FAM107B, MRPL36, SLC4A11, SNX10, UBE2Q2, PNCK, SLC6A13, MICAL1, ATP11C, BCL7A, WAC, DOCK7, SGPP2, DLGAP1, ABCB1, TGFB2, RILP, BICD1,
HCN4, GABRR1, NOL4, FMO1, ZNF10, DEPP1, SDC4, STKLD1, MAX, MYNN, SORBS2, FYTTD1, BCL7B, NT5C3A, CACNG5, BDH2, PLSCR3, HAGH, PPARD, PHLDA3, RGS7BP, SERPINE2, LGALS3, DYNC1I2, GNAZ,
CENPM, GNPDA1, TBCE, CORO1B, SAA2, SLC35D1, USP8, ATP13A2, CSGALNACT1, FHL1, SLC18A3, RFX8, RNASEH2A, PTPRN, PTP4A1, MYCL, ALOXE3, RTCB, CSRP1, SKP2, TBXAS1, LPIN1, PLSCR4, CREB3L3, TOP3A,
TMEM53, ZNF286A, CUX1, SCG3, DPCD, TCAF2, LPAR4, PDE5A, NAPB, GSTO2, CD84, RAB6A, PRKACA, ATL1, NPIPB3, SOCS5, PDE4B, ERI2, NEUROD4, NADK, DNAJC6, MAP3K14, TMEM232, ZFP1, MAP7,
LMTK1, RAD51D, GAB3, FGF12, DNAJC19, MAP7D2, CCKAR, LDLR, ACER3, GRAMD2B, ZZEF1, CCSAP, TMED4, NDUFA8, LRRN4, SNRNP35, RASL12, SIRAL2, BST1, CX3CR1, SYT15, EPS15L1, CPOX, HACE1, ELAPOR2,
LGALS1, GIMAP1, OSBP2, CACFD1, ZEB1, HTR2A, GEMIN8, RBBP5, UBE2L3, ZNF691, IL1RAPL2, TXNRD1, SECISBP2, ZSCAN20, TNFSF10, ERMN, SAFB2, TRIM6-TRIM34, ARNT, SPOCK3, IRX6, SDR39U1, TMT1B, CGREF1, CDK16,
IRAG1, HYLS1, PARK7, LACTB2, MCL1, PAM, JAM3, RAPGEF4, SCARB2, HLCS, SGPP1, RGS8, MAP2K4, SACM1L, ACSS1, NKD1, MAP10, LRP3, SAA1, PSMD6, ARK2C, EIF3M, ATP1A3, CRYZ, SNRPD3,
TMPRSS9, KLF8, KCNQ3, RSU1, PDHA1, SNCA, AHCYL1, SMAP2, CHRNA2, PLEKHA7, PIGG, UQCR11, SCAMP5, PPFIA2, TMEM233, CAPN12, GLMP, CHORDC1, TMEM11, ZNF493, PRKACB, TRIM36, STAP1, GFAP, SRRT,
ACP2, WWC1, RTN4IP1, OPALIN, NSF, MDGA2, FEM1B, CABLES1, DUSP22, PCYT1B, TUBGCP3, BTN3A1, ETF1, DDTL, SLC23A2, FUCA2, SLCO2B1, GARNL3, SOS1, RIPK3, SLC11A2, FAM161A, EFTUD2, PAK6, SYNPO,
SLC17A6, AMPD2, OTOF, GRB7, ZFC3H1, CD99L2, MPC2, ZFYVE27, PPP2R1B, ESM1, RAB5B, KIZ, AMT, LRRTM3, DPH6, IL20RB, MINPP1, STRIP1, ISCA1, GPC6, CHMP2B, HMGCR, KCNC2, CLPTM1, SPIRE1,
EMC4, ELAC2, PTPRA, MARCHF3, ACOX1, TPST1, ADI1, GALC, TRIM34, STXBP3, GAS7, RO60, ZNF75D, H2BC9, OGDHL, SRSF8, RRP12, RPP38-DT, CES4A, RGN, PDIA6, TIMM17B, RFXAP, PRKCH, SART3,
DMTF1, HRH3, SLC45A3, RND2, ARL3, RAPGEF3, C1GALT1C1

Gene set: thalamus
The largest subdivision of the diencephalon that consists chiefly of an ovoid mass of nuclei in each lateral wall of the third ventricle and functions in the integration of sensory information. (BRENDA Tissue and Enzyme Source Ontology, BTO_0001365)
